Gene-disease associations from all sources, text mining included, DisGeNET
Organism: Homo sapiens

Organic Mental Disorders, Psychotic: INS
Organophosphate poisoning: ACHE, BCHE, PEPD, PON1, GSR
Organophosphorus Poisoning: ACHE, BCHE, PEPD, PON1
Organothiophosphate Poisoning: ACHE, BCHE, PEPD, PON1
Organothiophosphonate Poisoning: ACHE, BCHE, PEPD, PON1
Ornithine measurement: SLC7A2
Ornithinuria: SLC3A1, SLC7A7, SLC7A9
Orofaciodigital syndrome 3: TMEM231
Orofaciodigital syndrome 4: TCTN3
Orofaciodigital syndrome 5: DDX59
Orofaciodigital syndrome 9: TBC1D32
Orofaciodigital syndrome type1: OFD1, CDKL5
Oromotor apraxia: DDOST, MAGEL2, VPS11, FOXP2, TUBB2B
Oropharyngeal cancer recurrent: CDKN2A, H3P10
Oropharyngeal pain: TNF
Oropharyngeal tularemia: MBL2, SLC11A1
Orotic acid crystalluria: UMPS
Oroya Fever: HSPD1
Orstavik Lindemann Solberg syndrome: WDPCP
Orthokeratinized odontogenic cyst: HIF1A, NOTCH1, PTCH1
Orthokeratotic hyperkeratosis: SULT2B1, SERPINB7, RSPO1
Orthomyxoviridae Infections: PLD2
Orthostasis: ADM, AVP, MSX2, NPY, GAL
Orthostatic Hypotensive Disorder, Streeten Type: NEDD4L
Orthostatic hypertension: ADRB1, ACE, TRIP12
Orthostatic intolerance: SLC6A2, SLC12A2
Orthostatic syncope: DBH, COQ2
Orthostatic tachycardia: SLC6A2, SYNGAP1
Orthostatic tremor: TWNK, CHMP1B
Os trigonum disorder: GART, PAICS
Osmotic demyelination syndrome: GFAP, IL1B, LIF
Osmotic diarrhea: SLC5A1, STXBP2, WNT2B, CLDN2
Ossifying Renal Tumor of Infancy: CEP135, CDC42EP4
Ossifying fibroma of the jaw: CDC73, GNAS
Osteitis Fibrosa Cystica: H3-3A, H3-3B, PTH, PTHLH, SMUG1
Osteoarthritis of ankle: IL1B, ACAN, IGF1, SGSM3, CPEB1
Osteoarthritis of distal interphalangeal joint: ASPN
Osteoarthritis of elbow: ROM1
Osteoarthritis of glenohumeral joint: GJA1
Osteoarthritis of the small joints of the hand: SMAD3, TRPV4
